Organism: Mus musculus
Source: miEAA, miRPathDB GO Biological process mature

microRNAs (2):
mmu-miR-503-5p, mmu-miR-664-3p

microRNA set: cell fate specification
